Set: TG(18:4(6Z,9Z,12Z,15Z)/18:3(9Z,12Z,15Z)/22:5(7Z,10Z,13Z,16Z,19Z))
Species: Homo sapiens
Database: Harmonizome dataset HMDB Metabolites of Enzymes
Link: http://www.hmdb.ca/metabolites/HMDB55498
Set type: metabolite
Association: protein-metabolite associations by manual literature curation
Measurement: association by literature curation

Genes (34):
MTTP P4HB CPT1A PNLIPRP1 PNLIPRP2 MOGAT1 MOGAT3 MOGAT2 CPT1B APOA1 APOE DGAT2 LPL PNLIP APOA5 LIPF DGAT1 LIPE CD36 APOA4 LIPG CPT2 APOC3 PNPLA3 LIPA
CES1 SLC27A1 LIPC PNPLA4 PLB1 APOB CETP CEL MGLL
